DrugBank Drug Targets
Organism: Homo sapiens
Source: Harmonizome
Sets of proteins targeted by drugs by manual literature curation

CLX-0921: PPARG
Benzocaine: CES1, SCN10A
  A benzoate ester having 4-aminobenzoic acid as the acid component and ethanol as the alcohol component. A surface anaesthetic, it is used to suppress the gag reflex, and as a lubricant and topical anaesthetic on the larynx, mouth, nasal cavity, respiratory tract, oesophagus, rectum, urinary tract, and vagina. (Chemical Entities of Biological Interest Ontology, CHEBI_116735)
Zolmitriptan: CYP1A2, HTR1A, HTR1B, HTR1D, HTR1F, MAOA
Ethanolamine Oleate: F12
Phenazopyridine: SCN1A
Desoximetasone: NR3C1
  Dexamethasone in which the hydroxy group at the 17alpha position is substituted by hydrogen. A synthetic corticosteroid with glucocorticoid activity, it is used as an anti-inflammatory and anti-pruritic in the treatment of various skin disorders, including skin allergies and psoriasis. (Chemical Entities of Biological Interest Ontology, CHEBI_691037)
OPC-28326: ADRA2B, ADRA2C, HTR2B
3-Decyl-2,5-Dioxo-4-Hydroxy-3-Pyrroline: HAO1
Rilonacept: IL1A, IL1B, IL1RN
(2s)-Hydroxy(4-Hydroxyphenyl)Ethanenitrile: LCTL
EPIBATIDINE: CHRFAM7A
  An alkaloid that has formula C11H13ClN2. (Chemical Entities of Biological Interest Ontology, CHEBI_4803)
Triazolopyridine: MAPK14
Teduglutide: GLP2R
  A 33-membered polypeptide consisting of His, Gly, Asp, Gly, Ser, Phe, Ser, Asp, Glu, Met, Asn, Thr, Ile, Leu, Asp, Asn, Leu, Ala, Ala, Arg, Asp, Phe, Ile, Asn, Trp, Leu, Ile, Gln, Thr, Lys, Ile, Thr and Asp residues joined in sequence. A glucagon-like peptide-2 receptor agonist used for the treatment of short-bowel syndrome. (Chemical Entities of Biological Interest Ontology, CHEBI_72305)
Ticagrelor: P2RY12
ABX-PTH: PTH
Tafluprost: PTGFR, PTGS2
N-(1-benzylpiperidin-4-yl)-4-sulfanylbutanamide: BACE1
5,8-dimethoxy-1,4-dimethylquinolin-2(1H)-one: NQO2
(6S)-1-chloro-3-[(4-fluorobenzyl)oxy]-6-(pyrrolidin-1-ylcarbonyl)pyrrolo[1,2-a]pyrazin-4(6H)-one: PREP
1,8-Di-Hydroxy-4-Nitro-Xanthen-9-One: CSNK2A1
  A member of the class of xanthones that is xanthen-9-one substituted at position 4 by a nitro group and at positions 1 and 8 by hydroxy groups. (Chemical Entities of Biological Interest Ontology, CHEBI_77321)
2,4-Dihydroxy-7-(Methyloxy)-2h-1,4-Benzoxazin-3(4h)-One: LCTL
(3E)-3-[(phenylamino)methylidene]dihydrofuran-2(3H)-one: HSP90AA1
2H-1-BENZOPYRAN-2-ONE: CYP2A6
3-Mercapto-1-(1,3,4,9-Tetrahydro-B-Carbolin-2-Yl)-Propan-1-One: IL2
1-(4-HEXYLPHENYL)PROP-2-EN-1-ONE: THRB
1-(2,6-Dichlorophenyl)-5-(2,4-Difluorophenyl)-7-Piperazin-1-Yl-3,4-Dihydroquinazolin-2(1h)-One: MAPK14
(4R)-4-(3-butoxy-4-methoxybenzyl)imidazolidin-2-one: PDE4A, PDE4D
3-BROMO-6-HYDROXY-2-(4-HYDROXYPHENYL)-1H-INDEN-1-ONE: ESR2, NCOA1
undecan-2-one: ACOT13
  A dialkyl ketone with methyl and nonyl as the two alkyl groups. (Chemical Entities of Biological Interest Ontology, CHEBI_17700)
Bishydroxy[2h-1-Benzopyran-2-One,1,2-Benzopyrone]: NQO1
